Organism: Xenopus tropicalis
Source: Gene Ontology annotations
Aspect: cellular component
Evidence codes: IBA biological aspect of ancestor

Genes annotated directly (1):
- micos13 (mitochondrial contact site and cristae organizing system subunit 13): is active in, IBA

GO term: mitochondrial crista junction
A tubular structure of relatively uniform size that connects a mitochondrial crista to the mitochondrial inner boundary membrane.
Identifier: GO:0044284
Synonyms: crista junction; cristae junction
Parent terms: is a organelle membrane contact site; part of mitochondrial inner membrane
